Organism: Caenorhabditis elegans
Source: Gene Ontology annotations
Aspect: molecular function
Evidence codes: IBA biological aspect of ancestor; IEA electronic annotation

Genes annotated directly (1):
- hap-1 (Inosine triphosphate pyrophosphatase): enables, IEA; IBA

GO term: ITP diphosphatase activity
Catalysis of the reaction: ITP + H2O = IMP + H+ + diphosphate.
Identifier: GO:0036220
Synonyms: inosine-5'-triphosphate pyrophosphohydrolase activity; ITP pyrophosphatase activity
Parent terms: is a nucleoside triphosphate diphosphatase activity
